Organism: Mus musculus
Source: miEAA, NPInter mature

microRNAs (1):
- mmu-miR-6240

microRNA set: 2700046G09Rik
